Set: ribosome assembly (GO:0042255)
Species: Danio rerio
Database: FishEnrichr library GO Biological Process 2018
Set type: genes annotated to a Gene Ontology biological process

Genes (39):
brix1 efl1 eral1 mdn1 mpv17l2 mrpl11 mrpl20 mrps11 mrps7 mrto4 mterf3 nle1 ppan pwp2h rpf1 rpf2 rpl10 rpl11 rpl12 rpl23a rpl24 rpl3 rpl5a rpl5b rpl6
rplp0 rps10 rps14 rps15 rps19 rps27 rps27l rps28 rps5 rpsa rrp7a rsl24d1 si:dkeyp-94h10 wdr18
